Disease: Embryonal Carcinoma
Species: Homo sapiens
Database: DisGeNET, all sources
UMLS: C0206659
Class: Neoplastic Process

Score 0.1 to 0.3 (10):
CDKN2A, CDKN2D, F9, POU5F1, REG1A, TP53, IL23A, POU5F1P3, POU5F1P4, H3P13

Score below 0.1, mostly text-mined (155):
SOX2, TNFRSF8, NANOG, DNMT3B, AFP, SLC22A3, EGFR, MDM2, PODXL, CRIPTO, CRIPTO3, DNMT3L, SOX17, BMP2, CCND2, CDKN1B, FGF4, KIT, LIF, GNE, NOTCH1, TH, HSP90B1, TRRAP, PRAME,
PLSCR4, MIB1, BOC, ABL1, ACTB, ALPL, FAS, ATRX, BRAF, CASP8, TNFSF8, CDH1, CDK4, CENPA, CGB3, RCC1, CHGB, CISH, CKS1B, KLF6, CSH1, CSH2, DAXX, DES, DNMT1,
DRD2, ERF, ETV6, FGF2, FGF9, FOXO1, FN1, NR5A1, FUT4, GAP43, GSTP1, GTF2A1, GTF2A2, HDAC1, HLA-A, HMGA1, HPX, HTC2, IFNB1, IGF2, JAG2, KRAS, KRT7, KRT18, LCN2,
MCL1, MKI67, MOS, MTTP, MYD88, NUCLEOLIN, NME2, NODAL, PCNA, PSMD10, PTCH1, PTEN, MOK, RARB, RARG, RBL2, RPE65, CXCL12, SKP2, SLC5A5, SPAG1, ITPRID2, TBP, TCF3, ZNF354A,
TGFB2, LEFTY2, TGFBR2, TPD52, UVRAG, VCP, VIM, XIST, ZNF202, GHS, HMGA2, NRIP1, FZD7, UTF1, TP63, DDX3Y, DLK1, TNFRSF10B, TNFRSF10A, NOLC1, STK17A, GDF3, CIB1, CKAP4, RASSF1,
CHEK2, CBX3, CLSTN1, RAB3GAP1, CBX7, PHGDH, IGHV1-12, CD274, SPANXA1, MYOZ2, FXYD5, DDX4, MEG3, KDM3A, SLAMF7, SINHCAF, TSKS, PRDM14, UBE3B, CGB5, CGB8, ZFP42, EMB, CKS1BP7, MAPK15,
MIR302B, MIR371A, JPX, SPANXA2, ESRG
